Set: purine-rich negative regulatory element binding
Species: Homo sapiens
Database: Harmonizome dataset GO Molecular Function Annotations 2025
Description: Interacting selectively and non-covalently with a 30-bp purine-rich negative regulatory element; the best characterized such element is found in the first intronic region of the rat cardiac alpha-myosin heavy chain gene, and contains two palindromic high-affinity Ets-binding sites (CTTCCCTGGAAG). The presence of this element restricts expression of the gene containing it to cardiac myocytes. (Gene Ontology, GO_0032422)
Link: http://amigo.geneontology.org/amigo/term/GO:0032422
Set type: molecular function
Association: gene-molecular function associations from curated gene annotations
Measurement: association by literature curation

Genes (4):
KCNH8, PURA, PURB, PURG
